Phenotype: Heberden node
Species: Homo sapiens
Database: Human Phenotype Ontology gene annotations
Description: Bony swelling of the distal interphalangeal joint (DIP) associated with the formation of osteophytes (calcific spurs) of the articular (joint) cartilage that are visible radiographically.
Identifier: HP:0012313
Synonyms: Heberden's node
Parent terms: is a Enlarged interphalangeal joints

Genes with this phenotype in their diseases (2):
- MATN3 (matrilin 3): osteoarthritis (OMIM:140600)
- COL2A1 (collagen type II alpha 1 chain): mild spondyloepiphyseal dysplasia due to COL2A1 mutation with early-onset osteoarthritis (OMIM:604864, 10/10)
